Organism: Mus musculus
Source: miEAA, TransmiR Transcription factors precursor

microRNAs (223):
mmu-mir-101c mmu-mir-103-1 mmu-mir-106b mmu-mir-1190 mmu-mir-1192 mmu-mir-1198 mmu-mir-12187 mmu-mir-12202 mmu-mir-126a mmu-mir-128-1 mmu-mir-1291 mmu-mir-140 mmu-mir-148b mmu-mir-151 mmu-mir-1668 mmu-mir-1839 mmu-mir-185 mmu-mir-186 mmu-mir-1894 mmu-mir-1903 mmu-mir-1929 mmu-mir-1933 mmu-mir-1934 mmu-mir-1945 mmu-mir-1946b
mmu-mir-1950 mmu-mir-1951 mmu-mir-1953 mmu-mir-1956 mmu-mir-1958 mmu-mir-1964 mmu-mir-1967 mmu-mir-1970b mmu-mir-1b mmu-mir-207 mmu-mir-22 mmu-mir-23a mmu-mir-23b mmu-mir-24-1 mmu-mir-24-2 mmu-mir-25 mmu-mir-26b mmu-mir-27a mmu-mir-27b mmu-mir-2861 mmu-mir-28a mmu-mir-3057 mmu-mir-3062 mmu-mir-3064 mmu-mir-3066
mmu-mir-3068 mmu-mir-3069 mmu-mir-3077 mmu-mir-3082 mmu-mir-3083b mmu-mir-3084-1 mmu-mir-3084-2 mmu-mir-3091 mmu-mir-3092 mmu-mir-3094 mmu-mir-3097 mmu-mir-30c-1 mmu-mir-30e mmu-mir-3101 mmu-mir-3103 mmu-mir-320 mmu-mir-3473e mmu-mir-3473f mmu-mir-3473g mmu-mir-3569 mmu-mir-3572 mmu-mir-3620 mmu-mir-3960 mmu-mir-423 mmu-mir-484
mmu-mir-486a mmu-mir-5113 mmu-mir-5116 mmu-mir-5125 mmu-mir-5131 mmu-mir-5132 mmu-mir-5136 mmu-mir-5615-1 mmu-mir-5619 mmu-mir-5620 mmu-mir-5621 mmu-mir-5622 mmu-mir-5627 mmu-mir-6345 mmu-mir-6359 mmu-mir-6361 mmu-mir-6371 mmu-mir-6376 mmu-mir-6391 mmu-mir-6397 mmu-mir-6400 mmu-mir-6418 mmu-mir-6516 mmu-mir-6541 mmu-mir-664
mmu-mir-671 mmu-mir-6769b mmu-mir-686 mmu-mir-688 mmu-mir-6897 mmu-mir-6898 mmu-mir-6900 mmu-mir-6902 mmu-mir-6905 mmu-mir-6907 mmu-mir-6910 mmu-mir-6911 mmu-mir-6912 mmu-mir-6913 mmu-mir-6914 mmu-mir-6915 mmu-mir-6919 mmu-mir-6921 mmu-mir-6922 mmu-mir-6926 mmu-mir-6929 mmu-mir-693 mmu-mir-6931 mmu-mir-6933 mmu-mir-6936
mmu-mir-6942 mmu-mir-6946 mmu-mir-6948 mmu-mir-695 mmu-mir-6952 mmu-mir-6954 mmu-mir-6955 mmu-mir-6958 mmu-mir-6962 mmu-mir-6966 mmu-mir-6967-1 mmu-mir-6967-2 mmu-mir-697 mmu-mir-6970 mmu-mir-6971 mmu-mir-6975 mmu-mir-6976 mmu-mir-6979 mmu-mir-698 mmu-mir-6984 mmu-mir-6985 mmu-mir-6987 mmu-mir-6990 mmu-mir-6992 mmu-mir-6996
mmu-mir-6998 mmu-mir-6999 mmu-mir-7001 mmu-mir-7002 mmu-mir-7003 mmu-mir-7008 mmu-mir-7012 mmu-mir-7015 mmu-mir-7017 mmu-mir-702 mmu-mir-7021 mmu-mir-7022 mmu-mir-7023 mmu-mir-7024 mmu-mir-7026 mmu-mir-7034 mmu-mir-7036a mmu-mir-7037 mmu-mir-704 mmu-mir-7045 mmu-mir-7046 mmu-mir-7047 mmu-mir-7051 mmu-mir-7052 mmu-mir-7054
mmu-mir-7059 mmu-mir-706 mmu-mir-7061 mmu-mir-7064 mmu-mir-7067 mmu-mir-7068 mmu-mir-7069 mmu-mir-707 mmu-mir-7078 mmu-mir-7081 mmu-mir-7084 mmu-mir-7085 mmu-mir-7089 mmu-mir-709 mmu-mir-7115 mmu-mir-713 mmu-mir-718 mmu-mir-719 mmu-mir-7219 mmu-mir-7235 mmu-mir-7237 mmu-mir-7646 mmu-mir-7647 mmu-mir-7655 mmu-mir-7656
mmu-mir-7658 mmu-mir-7663 mmu-mir-7669 mmu-mir-7670 mmu-mir-7671 mmu-mir-7672 mmu-mir-7674 mmu-mir-7675 mmu-mir-7676-1 mmu-mir-7676-2 mmu-mir-7682 mmu-mir-8092 mmu-mir-8094 mmu-mir-8098 mmu-mir-8102 mmu-mir-8103 mmu-mir-8107 mmu-mir-8111 mmu-mir-8112 mmu-mir-8118 mmu-mir-872 mmu-mir-877 mmu-mir-93

microRNA set: Elf1
